# Canonical NF-kappaB pathway

Organism: Mus musculus
Source: NCI-Nature Pathway Interaction Database, Enrichment Map gene sets
Note: members projected from human orthologs

Genes (22):
Malt1 Bcl10 Tnf Atm Ripk2 Nfkb1 Traf6 Ran Birc2 Erc1 Rela Tnfaip3 Tnfrsf1a Ikbkb Chuk Cyld Btrc Prkca Ikbkg Ube2d3 Nod2 Nfkbia
